Organism: Homo sapiens
Source: ChEA3 tissue library, retina
Content: genes co-expressed with the factor in samples of this tissue

Co-expressed genes (300):
ODF2L, CEP43, AC024560.3, INTU, ZNF471, B4GALNT2, ZNF37BP, EFHC1, RPS6KA5, RP11-111M22.2, ZBTB8B, ZNF37A, ZNF891, POLR1HASP, FGF13, SEPTIN7P2, ZNF788P, KLF8, PGBD2, CCDC90B, RP11-10O17.1, FAM228B, AP4S1, ASB3, ZSCAN30,
CFAP69, RBM28, VPS13B, HINFP, C2orf92, SRD5A1, CYB5R4, ERVW-1, ZNF793, CSPG4P12, NFX1, CACNA1A, SFXN2, FIRRM, CYP3A5, KIAA1328, RP11-504P24.3, REL, ORC4, RP11-484L7.2, KPNA5, METTL6, ZNF493, SZT2, XRCC2,
DELEC1, ZKSCAN3, ZDHHC15, HLA-DQA1, ADAM32, ZC3H11D, RP11-551L14.4, XKR4, MPV17L, MTRFR, SUCLG2P4, HELB, ALG11, F2RL3, TIGD1, SPATA6L, ZNF562, FSIP2, CCDC30, PCDHA4, HNRNPA1P54, NXNL2, CECR7, RPAP2, WDPCP,
ZNF519, ZNF585A, USP33, RP11-536C10.3, ZNF506, MCM9, XAF1, UNC80, CYP46A1, FRK, LCLAT1, FAM241A, C12orf76, CFAP251, TMC2, ZNF429, SHISA9, SLC35E3, TTC34, CLLU1, KLRD1, GK5, CCDC144BP, CMSS1, CIBAR2,
CCDC122, HLA-L, NBPF9, ZBTB8A, FBXO15, ZNF480, CACNB4, SLC22A25, ANKRD36BP2, ZNF383, GRIN2B, CFLAR, APOL4, CCDC169, TPH2, CYB5R5, TAMM41, TCEANC2, RP5-1198O20.5, MTCYBP14, NBPF1, CCDC144A, MYLK3, FER, GOLGA2P11,
ZNF66, DRC8, MYORG, IGFL2, CCDC125, CPN2, ZNF26, SCIMP, LHFPL5, ZNF527, RP11-124L9.2, LCN15, SFT2D2, ASPA, TMEM212, TPM3P9, FCRL5, INKA2, KYNU, TSEN2, AP002962.1, KCNV1, SPP2, ZNF675, ARL10,
EPB41L4A, CLEC2D, GSTM2, GOLGA2P5, ANKRD20A19P, ACBD7, RASEF, DYNAP, TMEM182, NOPCHAP1, NPAP1, LDHAL6CP, TBCK, PDE11A, ELAPOR1, ZNF19, LINS1, TMEM236, SULT1B1, GABPB2, ZNF286B, C2orf81, ZNF571, MORC4, MIPOL1,
NEDD4, BEST3, MTO1, SMIM8, LINC00680, ACSM2A, EFCAB3, POU5F2, GAPT, ASTN2, CLEC4E, PGM5P2, FAM221A, KIN, SAMD3, CFAP54, VNN3P, SIGLEC8, ANKLE1, ZNF670-ZNF695, LINC02898, LIN28A, KATNAL2, AL023806.1, EFCAB5,
ACSM2B, CYSLTR1, TOGARAM2, PUS7L, TECRL, PDE3B, PXYLP1, TPCN2, SLC1A6, LRRC74B, PARP15, INO80C, RP11-307A17.2, MX2, AKR1B15, TPTEP1, LILRB4, HEMK1, THUMPD1, RDH16, FOXL2NB, POTEC, SHISAL2A, EP400P1, FBXO24,
FAM47E, IQCF3, OR7A5, TEX35, ATP5F1AP10, WHAMMP3, ARHGAP15, GRAMD4P3, DNAH12, CLN5, BLOC1S6, ADH4, L2HGDH, MYOM3, HTR3B, TCAF2, SIGLEC10, CORIN, TPTE2P2, SPTLC3, DNM1P51, ZNF333, ATP9B, RP11-402K9.1, TEX9,
TMEM213, SHC4, AC010980.2, GALR1, CTC-281F24.3, ABO, C15orf40, HTN1, CHMP1B2P, RPP14, SIDT1, EPPIN, RP11-153M7.3, CAPS2, ZNF347, NME7, RP11-749H20.3, FTO, PRRG3, MCPH1, OLA1P3, INSL6, IGSF6, RP11-9J18.1, TMEM45A,
PLG, ZNF829, ANKRD20A3P, TVP23A, C3orf62, PDE10A, HYAL4, KCNMB1, RP11-226E21.4, AC004980.9, PATE4, ANKRD20A5P, RGS13, ERICH3, PPP5D1P, KCTD19, ZC3H8, CRYBB2P1, TTC7B, ZBP1, SLC3A1, MGAT4C, CHST12, GBP4, ZNF850

Transcription factor: ZNF445 (zinc finger protein 445)
